Organism: Mus musculus
Source: miEAA, GO Annotations indirect mature

microRNAs (3):
- mmu-miR-223-3p
- mmu-miR-34b-5p
- mmu-miR-758-3p

microRNA set: regulation of trans-synaptic signaling by BDNF, modulating synaptic transmission (GO:0150035)
